Organism: Caenorhabditis elegans
Source: Alliance of Genome Resources curated wild-type expression

Genes expressed here (2):
- egl-18 (Putative transcription factor egl-18): (Nematoda Life Stage, in situ reporter) PMID:11532911
- elt-6 (Transcription factor elt-6): (Nematoda Life Stage, in situ reporter) PMID:11532911

Structure: ABalpppapp
embryonic cell
Identifier: WBbt:0006156
Parent terms: is a embryonic cell
